Gene list: PMC3066660__F6
Species: Homo sapiens
Database: Harmonizome dataset PFOCR Pathway Figure Associations 2023
Description: Significantly expressed genes in cytokine-cytokine receptor interaction pathway disturbed by SM at different time points (Pathway Figure Optical Character Recognition, )
Study: PMC3066660
Link: https://pfocr.wikipathways.org/figures/PMC3066660__F6.html
Set type: pathway

Genes (23):
ACR, AMH, CCL1, CCL17, CXCL9, EDA, EDAR, EPO, EPOR, FAS, FLT3, HGF, KITLG, LEP, LTBR, MET, MPL, NGFR, OSM, PRL, SST, TNF, TPO
